Organism: Homo sapiens
Source: miEAA, miRTarBase mature

microRNAs (33):
- hsa-miR-671-5p
- hsa-miR-136-5p
- hsa-miR-3194-5p
- hsa-miR-6756-3p
- hsa-miR-627-3p
- hsa-miR-5189-5p
- hsa-miR-3913-3p
- hsa-miR-1305
- hsa-miR-196a-3p
- hsa-miR-607
- hsa-miR-4724-3p
- hsa-miR-6832-3p
- hsa-miR-3187-5p
- hsa-miR-939-3p
- hsa-miR-629-3p
- hsa-miR-489-3p
- hsa-miR-26b-5p
- hsa-miR-6867-3p
- hsa-miR-548c-3p
- hsa-miR-4432
- hsa-miR-612
- hsa-miR-451b
- hsa-miR-1285-3p
- hsa-miR-130b-5p
- hsa-miR-6849-3p
- hsa-miR-6860
- hsa-miR-4684-5p
- hsa-miR-3127-3p
- hsa-miR-4713-5p
- hsa-miR-4696
- hsa-miR-661
- hsa-miR-6501-3p
- hsa-miR-6771-3p

microRNA set: COA4
